Organism: Candida tropicalis MYA-3404
Source: Gene Ontology annotations
Aspect: biological process
Evidence codes: IEA electronic annotation

Genes annotated directly (1):
- RAD52 (recombinase): acts upstream of or within, IEA

GO term: mitotic recombination
The exchange, reciprocal or nonreciprocal, of genetic material between one DNA molecule and a homologous DNA region that occurs during mitotic cell cycles.
Identifier: GO:0006312
Parent terms: is a DNA recombination
